Gene list: Anaplastic Oligodendroglioma
Species: Homo sapiens
Database: Enrichr library DisGeNET
Set type: genes associated with a disease
Resource: https://www.disgenet.org

Genes (57):
MDM2 OLIG1 CCND1 DHDDS STMN1 TERT CDK2 COX8A SST PLA2G4A DTX1 CDKN2B IDH2 SOX2 PDGFB MIB1 PDGFRA LIG4 BCL2 CACNA1F GFOD3P ANGPT2 GDNF ABCB1 MKI67
APTX FUBP1 OLIG2 TP53 CASP3 TCF12 HES1 CDKN2A CHPT1 IGFBP2 IDH1 VEGFA MGMT MSH6 HEY1 POT1 HTC2 SLC2A1 KIT MSH2 LGALS3 MDM4 TIMM8A CIC DPYD
CCNO PIK3CA PLA2G4C PTEN CDK4 EGFR CDKN2C
